Organism: Mus musculus
Source: Alliance of Genome Resources disease annotations
Evidence codes: IEA electronic annotation

Associated genes (1):
- Col9a1 (collagen, type IX, alpha 1): implicated via orthology, IEA based on COL9A1 (Hsa)

Disease: multiple epiphyseal dysplasia 6
A multiple epiphyseal dysplasia due to collagen 9 anomaly that has material basis in heterozygous mutation in the COL9A1 gene on chromosome 6p13.
Identifier: DOID:0070301
Synonyms: EDM6
Parent terms: is a autosomal dominant disease; is a multiple epiphyseal dysplasia due to collagen 9 anomaly
